Transcription factor: CSRNP3 (cysteine and serine rich nuclear protein 3)
Species: Homo sapiens
Database: ChEA3 tissue library, retina
Content: genes co-expressed with the factor in samples of this tissue

Co-expressed genes (300):
RORB, PHIP, THSD7A, ZNF704, ZEB2, TTC21B, ADGRL3, ZNF292, TRDMT1, FRYL, MAGI1, MEIS1, ILDR2, CHD7, LGR4, SSBP2, NBEA, RFX3, FAM184B, PRDM13, ZBTB10, CREB1, SLCO5A1, ZNF385D, MED13L,
LHX9, TRIM13, PTPRZ1, TET1, FBXW7, AMER2, ZNF608, PCM1, ATF7IP, ZNF454, BAZ2B, CXXC4, BHLHE22, CCDC88A, EPC2, PTPRG, UBR5, CLASP2, P2RY1, ADGRB3, DPY19L2, ADGRL2, ANGPTL1, ZNF354C, TOP2B,
DENND11, CNOT6L, NEUROG2, CPSF6, GPM6A, KALRN, PGAP1, GRIA4, ZBTB37, PAN3, SRGAP3, GTF2IRD2B, N4BP2, ARHGEF26, SENP7, SORCS1, WDFY3, STAG1, ANKRD20A2P, HECTD2, USP47, STOX2, FOXP2, RBM12B, LCORL,
DST, TTC23L, KMT5B, SOX4, ACVR2A, LRRTM3, PTPRD, MON2, PURG, SAMTOR, GTF2I, ZNF638, CREBZF, NWD2, FAT3, MAB21L1, MATR3, NEUROD4, ZFP62, NRCAM, LRP6, EPHB2, RGS22, IGSF9B, UBN2,
HES5, NKTR, QTMAN, PHF20L1, CRACD, POU2F1, ZNF84, NAA16, NCAM1, SF3B1, STON1, RASGEF1B, MOB3B, MPPED2, HDAC9, ASCL1, MYB, PLPPR1, ZNF596, EMSY, KLF12, RPL12P30, AKT3, NSD3, TRIM33,
C9orf72, ZMYM2, CENPC, PCDHB3, PROKR1, NR2E1, FAM184A, GRIK2, ZNF660, TMTC2, NR2C2, NRXN1, TNKS, GLI3, GRIP1, KIAA1958, BACH2, CNOT2, STXBP5L, MEGF10, ZC3H12C, CRB1, SCYL3, ZSCAN23, TUT4,
C2CD5, ZNF678, MSL2, TRIM24, CLVS1, ARMC8, ZFP37, AGO4, ZNF662, MAPK8, NHLRC2, RSBN1, SCN3A, ST18, FZD3, SECISBP2, CNTRL, ZNF654, REPS1, TTLL7, TRIM71, PLXNC1, NIPBL, EFCAB7, ZNF644,
PDS5B, CRYBG3, CADPS, DCLK2, RP11-213G2.3, NRARP, CDH12P2, ANKRD36, TIA1, OGA, SOX2, RIPOR2, PTPRO, MARCKS, ZNF197, ZNF484, PAG1, DCAF16, PRRT4, FUT9, TFDP2, RP3-403A15.5, DLL1, STAG3, KIDINS220,
CAND1, ZKSCAN7, JAKMIP2, SNAPC3, CCNT2, RP11-3B12.4, TDRD6, ZNF248, STON2, N4BP2L2, ZNF117, EEPD1, DMTF1, PCF11, ZNF250, ATAD2B, ARHGAP21, BBIP1, CASD1, TMEM161B, P2RY12, AIF1L, PDIK1L, B3GALT2, SEPSECS,
SORCS2, PCDHB12, LRRTM2, LRRC7, RCOR3, ATM, WDR33, MTERF2, ZDHHC17, GLCCI1, ZNF214, ZNF518A, KDM5A, SP4, SLC25A27, PBX1, PAPOLG, PTPRQ, CARF, PCMTD1, KAT6B, ZXDC, SUGT1, CEP97, ADGRV1,
UBXN7, MVB12B, NSD1, PHF14, CTD-2195M15.1, MTF2, LRRN3, ZNF189, DENND4C, ZBTB18, RNF144A, HEYL, CRBN, EPHA5, TRIM9, ZEB1, EML4, ADAM22, ANKRD26P4, KIF1B, RP11-195B21.3, CROCCP3, PGBD4P3, KCNMB4, ACVR2B,
PRDM1, ZNF138, PPIEL, OSGEPL1, FAM117B, RP11-480N24.4, NPY1R, PTPN4, BTBD8, SNRPGP10, PNISR, SYT6, CTD-2517O10.5, PHF3, BTAF1, C11orf87, PCDHB19P, EPC1, INO80D, KDR, BCLAF1, C3orf70, NSUN6, ADGRA1, SREK1
